glucose transporter type 1 deficiency syndrome 1
Homo sapiens, Rat Genome Database disease ontology annotations

A glucose transporter type 1 deficiency syndrome characterized by infantile-onset epileptic encephalopathy associated with delayed development, acquired microcephaly, and complex movement disorders.

Identifier: DOID:0070561
Synonyms: classic glucose transporter type 1 deficiency syndrome; classic GLUT1 deficiency syndrome; classic GLUT1-DS; De Vivo disease; Encephalopathy Due To Glut1 Deficiency; GLUT1 deficiency syndrome 1
Parent terms: is a glucose transporter type 1 deficiency syndrome
Evidence codes: IAGP association of genotype and phenotype; ISS sequence or structural similarity

Genes annotated directly (1):
- SLC2A1 (solute carrier family 2 member 1): IAGP from ClinVar; IAGP from OMIM; IAGP from ClinVar PMID:10196171; 48 more
